Gene set: Noradrenergic Neurons
Species: Homo sapiens
Database: Enrichr library PanglaoDB Augmented 2021
Set type: marker genes of a cell type
Resource: https://panglaodb.se/

Genes (104):
FEV, SLC18A2, SLC17A2, ABCG8, TH, PLPPR1, UNC93A, F7, CFHR2, TTBK1, F2, ADH6, DDC, UGT2B10, APOA1, DAO, MBL2, APOH, DBH, MAT1A, TMEM82, UGT2A3, APCS, GCGR, FABP1,
INS-IGF2, F13B, SERPINA6, HPX, TM4SF4, ACOT12, TM4SF5, FGG, PRAP1, SEMA4G, ALDOB, HAO1, PRODH2, TTR, SARDH, HAO2, DLK1, UROC1, GC, AFM, FTCD, SLC39A5, CHAT, CDHR2, NR1H4,
FGB, PHOX2B, SERPINA11, PHYHIPL, SLC9B2, SERPINA4, TM6SF2, SLC39A11, F9, SERPINA7, HABP2, CYP2C8, FGA, NR0B2, CREB3L3, PHOX2A, OTC, SLC18A3, UGT2B27P, C8A, PLA2G12B, SLC25A47, AGXT2, SLC2A2, ALB,
TMPRSS6, AMBP, SHD, SERPINC1, C3P1, RIMBP2, SCGN, INHBC, C8B, MOGAT2, APOA5, RBP4, PAH, HGFAC, SLC22A7, CFHR5, F11, SLC6A2, F10, PROC, FGL1, APOA4, SLC17A1, AHSG, FETUB,
GOLT1A, CRP, ADH1A, APOC3
